Organism: Homo sapiens
Source: Harmonizome dataset Reactome Pathways 2014
Set type: pathway

Genes (13):
- FCER1G (Fc epsilon receptor Ig)
- FYN (FYN proto-oncogene, Src family tyrosine kinase)
- GP1BA (glycoprotein Ib platelet subunit alpha)
- GP1BB (glycoprotein Ib platelet subunit beta)
- GP5 (glycoprotein V platelet)
- GP6 (glycoprotein VI platelet)
- GP9 (glycoprotein IX platelet)
- ITGA1 (integrin subunit alpha 1)
- ITGA10 (integrin subunit alpha 10)
- ITGA2 (integrin subunit alpha 2)
- ITGB1 (integrin subunit beta 1)
- LYN (LYN proto-oncogene, Src family tyrosine kinase)
- VWF (von Willebrand factor)

Gene set: Platelet Adhesion to exposed collagen
Link: http://www.reactome.org/PathwayBrowser/#/R-HSA-75892
